D-gluconate metabolic process
Mus musculus, Gene Ontology annotations

The chemical reactions and pathways involving D-gluconate, the anion of D-gluconic acid, the aldonic acid derived from glucose.

Identifier: GO:0019521
Synonyms: D-gluconate metabolism
Parent terms: is a carbohydrate metabolic process; is a monocarboxylic acid metabolic process
Aspect: biological process
Evidence codes: IEA electronic annotation; ISO sequence orthology

Genes annotated directly (1):
- Pgd (phosphogluconate dehydrogenase): involved in, ISO; IEA
